Cell type: Pericytes, Retina
Species: Mus musculus
Database: singleCellBase
Papers: Reactive microglia and IL1beta/IL-1R1-signaling mediate neuroprotection in excitotoxin-damaged Mouse retina | Cell-Type-Specific Complement Expression in the Healthy and Diseased Retina | Single_cell RNA sequencing study of retinal immune regulators identified CD47 and CD59a expression in photoreceptors__mplications in subretinal immune regulation | DISC:a highly scalable and accurate inference of gene expression and structure for single-cell transcriptomes using semi-supervised deep learning | Single-cell transcriptome analysis of the Akimba Mouse retina reveals cell-type-specific insights into the pathobiology of diabetic retinopathy
Tissue: Retina

Markers, PMID 31170999 (2):
- Tagln (transgelin)
- Acta2 (actin alpha 2, smooth muscle, aorta)

Markers, PMID 31775049 (2):
- Pdgfrb (platelet derived growth factor receptor, beta polypeptide)
- Kcnj8 (potassium inwardly-rectifying channel, subfamily J, member 8)

Markers, PMID 32166783 (4):
Acta2, Cldn5, Col4a1, Igfbp7

Markers, PMID 32650816 (1):
Kcnj8

Markers, PMID 32734440 (14):
Abcc9, Acta2, Angpt1, Anpep, Cd248, Cd44, Cspg4, Des, Dlk1, Kcnj8, Mcam, Nt5e, Pdgfrb, Rgs5
